Organism: Homo sapiens
Source: ChEA3 tissue library, lymphatic
Content: genes co-expressed with the factor in samples of this tissue

Co-expressed genes (300):
GATA6, ETS2, KLF9, TNS1, TNS2, ADRA2C, CASKIN2, SEMA3D, SSC5D, GAS2L1, TLE2, TIMP3, TNXB, SMARCD3, RTN1, EVA1C, TMTC1, HSPB8, PDK4, SEMA4C, NDST1, PCDH7, MAFB, INSR, PHC2,
ARHGEF40, GADD45B, RBPMS, HYAL2, RND3, THBD, FSTL3, DLC1, ACSL1, TAMALIN, ITGB4, LRP1, CITED4, CXCL12, ITGA8, NACC2, NFIL3, KANK2, CPED1, GAA, CD36, C11orf96, MXRA8, FCGRT, CREB5,
CLEC3B, KLF4, MTCO2P5, EGFLAM, GAS7, PCDH17, SLC25A25, JDP2, TPO, MIDN, DUSP3, IL1R2, DAAM2, CEBPB, CAMKK2, TRIB1, RP11-259P15.4, CST3, MT1HL1, DAB2IP, RASL11A, MGAM, GPR153, PGR, C1QTNF1,
OLFML2A, ACKR1, ITPKC, RARA, CSF3R, INMT, RERG, MAMDC2, MT1M, SERTAD1, ZCCHC24, PDGFRA, CRISPLD2, MT1A, EPDR1, TPPP, PITPNM3, COL4A6, ACKR3, TCIM, MT1JP, TEAD3, RASL12, ADAMTS5, IGFBP6,
MT1E, CRTAP, ID4, KLHL2, WSCD1, MAP3K6, NFASC, IRS2, ALS2CL, RP11-676B18.2, WNT11, KCNK7, PRELP, TPST1, SERPINA5, PDLIM7, ANGPTL2, CCDC3, CNKSR3, MAN1C1, NFAM1, TNFRSF10D, ZNF516, HGF, MT1X,
ITGA1, RP11-309L24.6, RASIP1, TNFAIP2, MESTP1, INAFM1, NUP58P1, SLC11A1, ABCA8, APOLD1, NAMPT, PHYHIP, FOSL2, SDK1, CEACAM4, TBX2, ZFAND5, IRAK3, TGFBR3, PDLIM3, LMX1A, SHANK3, LURAP1L, SLC6A6, PROS1,
AGTR1, PGM5P4, SOD3, TP53INP2, SELENOW, TBCAP2, FBLN5, STAB1, ACSS3, KCNMA1, PALLD, MARCHF2, CD302, NFIA, TPM2, MXRA7, RP11-526I8.2, OBSL1, PLXNB2, TSPAN7, HIPK3, OR5AK4P, SMTN, DYSF, PI15,
STAB2, CSRNP1, RP11-335M9.1, SYNE1, PPP1R14A, GSDMC, MTCYBP23, RBP7, MYLK, CCNG1P1, ARHGEF11, ADRA2B, ABLIM2, NDN, PDGFRL, EFHD1, MAPK14, ITGA7, STOX2, RP11-925D8.3, PLVAP, RP1-47A17.1, TNFRSF1A, CCL14, CRYAB,
SOCS3, CCN3, RP3-400B16.2, LRRC70, CDH11, EMP1, HLF, FAM8A1, NOSTRIN, HAPLN2, AP2A2, DOK5, RPS12P24, NDFIP1, RHOB, AP5B1, OR5BP1P, CFD, IGF2R, LIMS2, RP13-228J13.6, CD163, ADAMTS1, SLC47A1P1, NNMT,
C1QB, PLEKHH2, NKX2-3, PLPP3, CPXM2, NFATC4, CXCR2, CLIC2, ADCY5, P3H2, MTND5P32, ZCCHC14, MAOB, GSN, SNX21, CPE, SLCO2A1, LAMA2, RAPGEF3, AQP1, RP11-139K1.2, RP11-357K9.2, ADRA1B, SVEP1, RXRA,
SH3BP2, ACACB, COPZ2, GAS6, ZNF358, RNF150, PALM, RAPGEF5, GPR17, SGCE, FIBCD1, NHERF2, FPR1, SCARF2, GPR141, CUEDC1, AQP9, CSDC2, BCAM, TENT5B, ANKDD1A, GLT1D1, MERTK, ANGPTL1, RP11-807H22.6,
SPARCL1, LTBP4, TPBG, EFEMP2, SCARA5, NPDC1, DTNA, WDFY3, SERPINB1, OR5BQ1P, SYNDIG1, PACS2, RP11-93M12.1, DEPP1, APCDD1, DOCK5, C1R, TNRC18, SORBS1, CPQ, OR51R1P, SHC2, C2CD2, AC018712.2, SECTM1

Transcription factor: CEBPD (CCAAT enhancer binding protein delta)
